# Oral Cavity Carcinoma

Organism: Homo sapiens
Source: DisGeNET, all sources
Class: Neoplastic Process

Score below 0.1, mostly text-mined (167):
GSTM1, TP53, CCND1, CDKN2A, CASP3, CYP1A1, EGFR, MIR31, BCL2, CDH1, EGF, ERBB2, FN1, GSTT1, IFI27, IL4, IL6, MMP9, MTHFR, PIK3CA, PSMD9, TGFB1, TNF, VEGFA, ZNRD2,
DCTN6, MALT1, SMUG1, TMED7, CIP2A, TICAM2, MIR146A, MIR187, MIR21, MIR211, TMED7-TICAM2, H3P23, NAT2, ACTB, AGER, ALB, ALDH2, ANXA1, ANXA5, FAS, FASLG, BAX, BMP4, BRAF, BST2,
KLF5, CALCR, CALR, CD40LG, CD68, CRP, CTLA4, CTNND1, DACH1, DEFB4A, DSG3, EDNRB, CTTN, ERCC1, FUT1, HIF1A, HLA-A, HNRNPU, TNC, IGSF1, IL10, IL13, IL18, IRS1, SMAD3,
MDM2, MGMT, MLH1, MMP2, MMP7, NNMT, NOP2, NOTCH1, PAK1, PIK3CB, PIK3CD, PIK3CG, PTGS2, RASA1, SDC1, SFRP2, ST3GAL2, ST3GAL3, SLC6A8, SLPI, TERF2, TGFBR2, TNFRSF1A, TNFRSF1B, TP73,
VDR, WNT10B, XRCC1, CXCR4, GEMIN2, VAMP8, TNFRSF6B, SQSTM1, TAX1BP1, SCAF11, PDLIM7, KLF4, CD163, NHERF2, PPIG, GDF15, CXCL14, BCAR1, ZEB2, PDCD7, TNFSF13B, KDM5B, BRD8, RASSF1, WIF1,
DCTN3, DKK1, STAB1, SIRT3, LPAR3, PDCD4, SETD2, CD274, NRBP1, STOML2, ZNF639, GDE1, ATG16L1, ATG2B, NSUN5, S100A14, LIN28A, NAA25, ARHGAP24, NUF2, ATG10, CYTOR, MALAT1, LIN28B, MIR134,
MIR148A, MIR184, MIR203A, MIR205, MIR27A, MIR301A, MIR370, MIR375, MIR378A, MIR4435-2HG, MIR31HG, DEFB4B, MIR548H4, CASC9, LINC01232, STIN2-VNTR, H3P10

UMLS: C0151546
